microRNA set: copper ion import (GO:0015677)
Species: Mus musculus
Database: miEAA, GO Annotations indirect mature

microRNAs (40):
- mmu-miR-1187
- mmu-miR-1198-5p
- mmu-miR-124-3p
- mmu-miR-1264-3p
- mmu-miR-15a-5p
- mmu-miR-1903
- mmu-miR-1b-5p
- mmu-miR-207
- mmu-miR-297a-5p
- mmu-miR-3094-5p
- mmu-miR-3108-5p
- mmu-miR-324-3p
- mmu-miR-3472
- mmu-miR-34b-5p
- mmu-miR-425-5p
- mmu-miR-466a-5p
- mmu-miR-466b-3p
- mmu-miR-466c-3p
- mmu-miR-466d-5p
- mmu-miR-466e-5p
- mmu-miR-466f-3p
- mmu-miR-466i-5p
- mmu-miR-466k
- mmu-miR-466l-5p
- mmu-miR-466m-3p
- mmu-miR-466n-5p
- mmu-miR-466o-3p
- mmu-miR-466p-3p
- mmu-miR-466p-5p
- mmu-miR-489-3p
- mmu-miR-511-3p
- mmu-miR-541-5p
- mmu-miR-665-3p
- mmu-miR-669a-5p
- mmu-miR-669f-5p
- mmu-miR-669l-5p
- mmu-miR-669p-5p
- mmu-miR-692
- mmu-miR-881-3p
- mmu-miR-9-5p
